Organism: Caenorhabditis elegans
Source: WormEnrichr library Coexpression Predicted GO Biological Process 2018
Set type: genes predicted for the term from their co-expression with genes already linked to it

Genes (180):
him-3, asb-1, pal-1, rga-3, gtf-2H3, exo-3, T09F3.2, gld-1, erl-1, rpl-11.1, acly-2, oma-2, szy-4, npp-9, ooc-3, cin-4, sun-1, mex-6, cpg-2, chl-1, vha-7, rpn-5, T12C9.7, syx-18, plk-1,
meg-1, vps-35, srdf-3, glh-2, sep-1, rme-2, nish-1, wdr-20, acl-3, samp-1, gld-3, F52C6.3, tbp-1, hop-1, asfl-1, tdc-1, cyb-2.1, orc-1, npp-14, uba-1, T05H10.1, meg-2, ctns-1, elli-1, hmg-12,
rpn-1, gpd-1, cpna-3, xpf-1, rtel-1, inx-14, cyp-31A2, mex-1, rbg-3, par-5, mrp-4, C04B4.2, tdpt-1, rnp-8, mre-11, cdc-48.1, gfat-2, gon-14, C17G10.1, puf-6, cpg-1, ima-1, wago-4, dhhc-6, zipt-7.1,
dna-2, hrde-1, cpb-3, nprl-3, C50F4.12, pgm-3, such-1, ani-2, cyb-2.2, cdc-7, daf-18, gla-3, puf-5, ran-3, egg-4, pup-2, snpc-1.2, cdc-25.1, ced-3, ima-2, puf-8, zwl-1, par-3, vps-26, pos-1,
fsn-1, cyp-31A3, pold-1, fem-3, xpa-1, cas-2, K12D12.5, Y54E10BR.2, abi-1, apx-1, aptf-3, mei-2, aka-1, F26F2.7, rde-3, usip-1, pie-1, hpo-9, cpar-1, dro-1, ife-3, inx-22, tsen-54, spn-4, clk-2,
T24C4.5, cye-1, C13B9.2, msh-6, meg-4, acl-2, F52B5.2, ZK973.1, htp-1, wee-1.3, nfx-1, dagl-2, cgh-1, ufd-3, plk-2, sqv-1, kca-1, gfat-1, rpt-1, air-1, ari-1.4, swah-1, mex-5, marc-3, pgap-1,
klp-19, tbcd-1, atx-3, spe-39, cpb-1, ptr-2, hrpk-1, nmy-2, Y57A10A.31, rml-1, puf-3, hxk-1, sdha-2, K04C1.5, glp-1, let-99, zyg-11, egg-5, gpd-4, chin-1, sqv-5, ntl-2.2, zif-1, mrp-7, pzf-1,
nos-1, daz-1, rcor-1, hpr-17, C36A4.4

Set: glycosaminoglycan biosynthetic process (GO:0006024)
